Organism: Drosophila melanogaster
Source: Gene Ontology annotations
Aspect: molecular function
Evidence codes: IBA biological aspect of ancestor; IDA direct assay; IEA electronic annotation

Genes annotated directly (4):
- blw (bellwether): enables, IBA
- Pgk (Phosphoglycerate kinase): enables, IBA
- Dark (Death-associated APAF1-related killer): enables, IDA PMID:38381783; IEA
- CG9961 (uncharacterized protein): enables, IBA

GO term: ADP binding
Binding to ADP, adenosine 5'-diphosphate.
Identifier: GO:0043531
Synonyms: adenosine 5'-diphosphate binding; adenosine diphosphate binding
Parent terms: is a adenyl ribonucleotide binding; is a anion binding
